GO term: morphine receptor activity
Species: Rattus norvegicus
Database: Gene Ontology annotations
Description: Combining with morphine (17-methyl-7,8-didehydro-4,5alpha-epoxymorphinan-3,6alpha-diol), and transmitting the signal across the membrane by activating an associated G-protein.
Identifier: GO:0038047
Parent terms: is a G protein-coupled opioid receptor activity
Aspect: molecular function
Evidence codes: IBA biological aspect of ancestor; IDA direct assay; IMP mutant phenotype

Genes annotated directly (1):
- Oprm1 (opioid receptor, mu 1): enables, IDA PMID:11779147; IMP PMID:9224819; IBA
